Relations of Homo sapiens SLC25A14 in MSigDB transcription factor motif sets, through Pathway Commons

SLC25A14 has its expression controlled by CUX1; E2F1; E2F4; EBF2; ELK1; GATA1; HNF4A; IRF1; MECOM; MEIS1; PITX2; PTF1A; RB1; SMAD4; TCF3; TFCP2; TFDP1.